Organism: Homo sapiens
Source: Harmonizome dataset InterPro Predicted Protein Domain Annotations
Set type: protein domain
Association: protein-protein domain associations by sequence similarity to domain signatures
Measurement: association by computational motif search

Genes (11):
CENPB, JRKL, POGK, POGZ, TIGD1, TIGD2, TIGD3, TIGD4, TIGD5, TIGD6, TIGD7

Gene set: DDE superfamily endonuclease, CENP-B-like
Link: https://www.ebi.ac.uk/interpro/entry/IPR004875
